GO term: ceramide biosynthetic process
Species: Saccharomyces cerevisiae S288C
Database: Gene Ontology annotations
Description: The chemical reactions and pathways resulting in the formation of ceramides, any N-acylated sphingoid.
Identifier: GO:0046513
Synonyms: ceramide anabolism; ceramide biosynthesis; ceramide formation; ceramide synthesis
Parent terms: is a ceramide metabolic process; is a sphingolipid biosynthetic process
Aspect: biological process
Evidence codes: IBA biological aspect of ancestor; IDA direct assay; IEA electronic annotation; IGI genetic interaction; IMP mutant phenotype; IPI physical interaction

Genes annotated directly (9):
- ISC1 (inositol phosphosphingolipid phospholipase): involved in, IMP PMID:17880915; IMP (part of cellular response to hydroxyurea) PMID:23620586; IBA
- LAC1 (sphingosine N-acyltransferase LAC1): involved in, IMP PMID:11694577; IDA PMID:15692566; IEA; IBA
- LAG1 (sphingosine N-acyltransferase LAG1): involved in, IMP PMID:11694577; IDA PMID:15692566; IEA; IBA
- LCB1 (serine C-palmitoyltransferase LCB1): involved in, IBA
- LCB2 (serine C-palmitoyltransferase LCB2): involved in, IBA
- LIP1 (sphingosine N-acyltransferase subunit LIP1): involved in, IDA PMID:15692566; IMP PMID:15692566; IPI with LAG1 PMID:15692566; IPI with LAC1 PMID:15692566
- SCS7 (fatty acid alpha-hydroxylase): involved in, IMP PMID:26977056; IMP PMID:9368039; IBA
- YDC1 (alkaline dihydroceramidase): involved in, IGI with LAG1 PMID:11694577; IGI with LAC1 PMID:11694577; IBA
- YPC1 (phytoceramidase): involved in, IGI with LAG1 PMID:11694577; IGI with LAC1 PMID:11694577; IBA

Complexes and other annotated entities (1):
- Acyl-CoA ceramide synthase complex: involved in, IDA PMID:15692566
